# HMS1 (Hms1p)

Organism: Saccharomyces cerevisiae
Source: TFLink, small- and large-scale evidence

Targets (1035):
PIC2 DSE2 TEF4 FRT1 SUT1 GLY1 COX13 RPL38 PIG1 RPL36A RPL41B CAT2 MLS1 RPL43B DIC1 VEL1 UME1 RPL40A RPA34 MET3 SDH5 PDA1 SRL1 APP1 TIP1
VRG4 RPS11B SWF1 PET18 CCW14 PAT1 CHO2 ECM15 DAL5 SNO4 MND2 DPB2 SCO1 MRPL24 ATP12 RPS13 TUB4 MF(ALPHA)2 SRV2 GPI16 YCK2 IDH1 APA1 SHR5 RNR2
MRPS18 HTA2 RPL41A UGA2 FMP40 ERG13 RPL35A MET22 TEP1 HYM1 RPL14A NUP42 URM1 PFK26 WTM1 RPL43A SMD2 PRM2 AAD4 OST4 NDI1 DYN2 SEC14 ERG3 SSZ1
TDA6 AAC1 FMP42 MF(ALPHA)1 THR1 FMS1 RPS30A PAU6 CLN2 SUR1 MPC54 NUP84 SMX2 GDH3 YSR3 GAS2 LYS9 RPS23A RPB9 RRT14 ADR1 TDA7 PHO80 LYS1 SKY1
LEU1 TAH11 CIS3 ARO9 HSP150 MAL12 STE3 SIM1 STP22 COX8 GPI15 DTR1 CST6 SLM5 PTR2 BDS1 WBP1 CYT1 BUD21 RPL33B ECM31 PXR1 SRP21 ILV6 HOM2
BUD28 ROD1 AHA1 ATR1 RPL39 MRPL37 YOR1 FYV5 MDM35 URA10 MRP17 MVD1 SPC2 ARE1 RPS18A OST3 RPS22B GUT1 GPI8 RPS6B RPL20B GPI2 PTA1 ASF1 MET12
YGK3 MET2 DMC1 NPL3 ATG5 CUP1-1 OPT2 RCF1 MRP4 STE2 FUN26 PAU1 OAZ1 GSM1 TGL5 VMA13 SMF3 ATG31 LSM5 FKS3 PIR3 PIN3 RNR4 MRPL23 TRX2
RPS12 ADH2 CMD1 RPL31A TIM12 HSP30 BAT1 RIM1 SNC1 CPR6 TRM5 AIM33 EPT1 HXT17 ARC1 MET31 MIC19 PDC1 CDS1 HMRA2 LGE1 GNA1 PPG1 HSL7 MET10
HTA1 DUT1 PHO12 SPP41 YBT1 CIN1 MCA1 SCW11 COS3 MRPS17 MSC2 RPL23B RPS28B PGK1 RPS10A RPL37A UBP7 NFS1 RPS19A UBC12 TOA1 ELO3 CIN5 SRB6 SFK1
RSM26 CDD1 IMD2 THI13 ZRT3 GDT1 COX5A NRT1 RPS21A RPS18B STE24 POR2 MXR1 IMD3 RPL25 ATP18 RPS27B QCR10 BCS1 UTP11 YME1 CSC1 RPL27A VMS1 ZIM17
SNX3 HMS2 GRX1 PAU8 RPL19A CLB6 TIM50 ATG41 AGA1 GYP8 AAD16 FES1 TRS33 OYE2 TDA4 WHI3 NRD1 SSA2 MET32 SSB1 RDI1 ENO2 RAD59 EXG1 COR1
TOM7 ERR3 RAD54 MHR1 DYS1 GAS3 CIN4 EOS1 ALG7 CDC36 SEC66 SLG1 PAU13 YHB1 GPG1 KES1 THG1 VPS4 KTR6 RFA1 STL1 MLF3 SEC12 MDH2 FAA1
GAP1 SUB2 POP3 VBA5 GCD11 HOG1 MEK1 RPL24B IMA1 SNL1 USB1 MRF1 PXA1 IMA5 ADH3 SCS22 RPL33A EMI2 TPK1 SIP5 PLB2 URH1 RPS29B AKR1 TIM8
FMC1 IMG2 GTO1 SNN1 MSR1 MON1 PFK27 MET5 SPC98 RPL3 MAK32 SIP2 FIG2 OAC1 RPA12 RPS29A SSN3 RML2 SDO1 SAH1 SSE1 SSH1 CMP2 MIR1 VBA3
LRP1 ATG39 MRP10 RPS1B RPS17A PMA2 FMO1 MRPL17 UBP15 SFB2 ACO1 PRM8 AHC1 FCY1 URA1 VPS1 USA1 PMP1 CYS4 ALO1 MRM2 GDI1 NNF2 AHC2 MDL2
AIM4 CIT3 RTS3 YET2 ZEO1 XYL2 DIG1 SPT4 FUM1 GSC2 SNF7 ILV1 ECM1 NRM1 COX12 LSM2 MDH1 TIF11 PCK1 GAL10 OXP1 OXA1 FDC1 YCK3 BUD19
GDA1 MDM38 ADK1 APA2 URA4 DAL1 MRP21 PCL2 MBA1 FCF1 PGI1 SCO2 YPC1 RPL19B ERG4 ALT1 RPS26A SUL1 RPS24B LDB18 AIM7 CKI1 TDH1 SMC5 MRPL31
SAM1 CNL1 THI7 RPS21B LCL2 TUB1 PAU16 PGA2 PRY2 THI6 MNS1 AIM34 LAP3 TIR2 LEE1 IST3 ECL1 YCT1 JHD2 SFM1 PRP31 ATP14 NMD4 IXR1 SSN8
ARC40 MMS2 TEL1 REE1 MSN2 DMA2 TIP20 BAT2 YSP3 VPS3 BGL2 TSR4 LSM8 NSE5 ASN2 SDH7 RPL42A RPL26A SEO1 FBA1 HSP104 COG1 NCE103 GIT1 PDC5
HSP10 TMA20 EMC6 ABP1 ERG26 STI1 STR3 YAP6 RAD16 GON7 CDC31 INO1 GEX1 LRO1 ATX1 SMK1 RPL28 PCT1 NIP7 RSA3 HMS1 YSY6 FMP23 YPT6 RPS25A
COX11 RPL31B RPS23B YRF1-3 HOM6 IGD1 RIM101 SSU1 BIO2 DSK2 WSC2 ASG7 AAD14 SVS1 SPC3 BDF1 GIC2 IZH3 IMD4 TRX1 TOS4 PAU5 RPL8A MRPL44 RPL20A
ATG3 URA3 ALG3 ALD2 NAT5 SLY41 MSA1 SCD5 GIM5 PMA1 COX7 MRPL4 TOS6 GCV3 GEP3 COS2 ATG23 CRH1 RPS6A RAD53 PDB1 GLN1 TIM10 GPM2 SNA4
MCM16 VPS33 FLO5 FYV7 BAR1 FIT3 SNC2 CSR1 YRF1-4 ENA1 ARR2 ATP15 THI12 HXK2 FMP48 STO1 AIM17 RTS2 RDL1 VPS16 RNR3 DMA1 HO LAP2 PTC7
RSM27 SFG1 PDH1 YCK1 COS4 ALG9 MDJ1 SDS23 MID2 COX6 THI4 POP8 SIS1 ERV15 HEK2 HSP42 MED11 PHO11 UPS2 ERV46 ADY4 DUG1 SRD1 WSC4 RPL17A
BCY1 AVT3 DIT1 MRS2 THI5 CHO1 BUD17 ENV9 ERG11 ADH1 APE1 PAU3 EMP46 GIS1 HHT1 LPX1 HNT2 FRQ1 YDJ1 PAU14 RBL2 TMS1 DEF1 ZRT1 DNM1
INM1 POP5 HMX1 SMP1 LEU2 PRM1 RME1 MFA1 ELP6 MRPL39 NAP1 YAR1 YIF1 ASI1 CYB2 MCH4 TIM11 EMC5 PEX8 UGA1 TPA1 SPO19 TY3A-G SGS1 RPS10B
PRM5 STE14 RPP0 RPL8B TUF1 MATALPHA1 MPH2 COX10 FLC1 RPS17B KTR3 HSC82 HUA1 BET5 RPL29 PXA2 HSP82 SEC63 FUS1 BNA4 NMA1 DUR3 RPS30B ICL2 ATP2
RRT5 ULI1 RPL23A MRPL27 LSB1 PSR1 QCR8 SPL2 RSM19 BUB2 TAT2 RPL22B HSP26 FSH1 TPS2 RTC6 PRB1 YNG2 SPC29 SAG1 PRM4 MET17 RPL37B GSY2 HTB1
BUD7 BDF2 GUS1 ICL1 FUN19 IPP1 PMT4 DBF20 NCB2 CTS1 FDH1 RPL27B SAS5 ZPR1 SUC2 GUP2 MUP3 HAP4 RPL17B KAR4 TMA7 UBC4 AAD6 HPF1 TSC10
DPS1 RUB1 SEC72 LSM12 GSH1 CHS7 JLP1 RPS11A COF1 COS1 SBH2 TPK2 PAN3 PAU11 RPS27A FRS1 RPL14B RET3 FTR1 SSE2 PUT2 NTH2 PIN4 ATP20 RPB10
MOH1 GGC1 ADH5 SLY1 RPL42B ARG1 WTM2 VNX1 SSY1 RPP1A RPL4B SBP1 PIR1 UPC2 MST1 AIM20 CSE4 CUR1 ACA1 ISD11 MIX23 HHF1 MRPL50 RPC10 EXG2
ZUO1 SSP120 HSP60 MRH1 SFT1 RPN6 SOD1 VBA1 FEX2 TPS1 SUI1 AIM46 SAM2 PEP1 CAM1 LYS4 RSM18 ERP6 ADK2 HMLALPHA2 RPS19B MTC5 LTP1 FIG1 PDC6
RRD1 SAD1 PUB1 POC4 RPL30 SSS1 FET3 PAA1 APQ12 RPL40B RRT12 RDR1 PUT1 FBP1 CWC23 RPL11B ENO1 MDM10 PYK2 AGP2 ARO4 LSM7 HUB1 RPL36B GAS5
HMLALPHA1 HIM1 SFC1 POP6 TYS1 PHO3 SPS4 HSP33 ACB1 RIM11 PES4 ZPS1 LCB1 TMA16 RPL22A SWS2 ADY2 STE6 THI72 YGP1 SMY2 CMC1 BTN2 RIP1 RLF2
EAR1 SED1 GND1 ESC8 RPL4A MKK1 RPS26B FZF1 MRPL38 RPS31 COX17 TIM13 HSP32 PAU10 FIT2 TKL1 EUG1 NCE102 HER1 TUB2 GAL1 NOP15 SWT1 PMT3 PHD1
DSS4 BCH1 ENA2 LYS21 ERG9 FBP26 ALB1 GPX2 AVT7 PDR5 STE50 PHM6 ERR1 GPI10 PCS60 MRPL13 GUK1 PAU19 TFA2 PHO85 DPL1 SOP4 RTS1 HOM3 ERR2
RPL24A MSS51 RTN1 TOM40 RPS1A SND2 ATP19 LAC1 LSM6 VAN1 MAL13 MAL32 MIC12 MIM1 LAM1 RPN13 AGA2 GLR1 THR4 RLM1 PSD1 NIS1 SCW4 SMM1 SDH2
CTR86 SOR2 MCP1 UTH1 HEM12 ERG5 MRPL32 ADE16 CCT6 YKT6 CYS3 CUP1-2 SPS1 CIT2 SHC1 PRM6 CKS1 MRP1 OSH7 RSM25 OSW2 SMT3 MRPL1 CRG1 SUN4
PAU18 SFA1 ACK1 TIM17 ISU2 TOA2 INN1 DAL7 SPS2 DED81 FRM2 COX23 YAK1 ABF2 ADH4 MCK1 FCF2 MAM33 MBP1 PET309 PHO84 RPL32 SPO16 CPS1 TAF6
MET13 ACS2 TAL1 MRPL33 PDR15 ARC35 LYP1 PAU4 EGD1 NHP6A TOM6 CRZ1 KRE1 AGX1 PAU15 TVP18 KCS1 CAP1 SSA1 RPL35B DAP1 NOP10 RSC9 GFD1 STP3
POR1 NOP8 CSN9 PCM1 DSD1 PPM2 RIB4 PMP2 CAF20 SSA4 FLO1 RPS25B SCT1 VMA9 HMRA1 DLD3 SMD3 TPD3 PHO89 TDH3 HXT7 RPL26B MTC3 RBD2 HEM1
PAU17 YPS3 ZAP1 SPR1 MRX7 SPE2 SOL2 SWA2 ELF1 RAP1
